# L-serine biosynthetic process

Organism: Candida albicans SC5314
Source: Gene Ontology annotations
Aspect: biological process
Evidence codes: IBA biological aspect of ancestor

The chemical reactions and pathways resulting in the formation of L-serine.

Genes annotated directly (2):
- SER1 (O-phospho-L-serine:2-oxoglutarate transaminase): involved in, IBA
- SER2 (phosphoserine phosphatase): involved in, IBA

Identifier: GO:0006564
Synonyms: L-serine anabolism; L-serine biosynthesis; L-serine formation; L-serine synthesis
Parent terms: is a L-serine metabolic process; is a serine family amino acid biosynthetic process; is a proteinogenic amino acid biosynthetic process
